Organism: Homo sapiens
Source: Harmonizome dataset Kinase Library Serine Threonine Kinome Atlas
Set type: kinase
Association: substrate-kinase associations from high-thorughput phosphoproteomics data
Measurement: protein phosphorylation by PSPA

Genes (100):
- DNTTIP1 (deoxynucleotidyltransferase terminal interacting protein 1)
- PPARGC1A (PPARG coactivator 1 alpha)
- HEATR3 (HEAT repeat containing 3)
- TOR4A (torsin family 4 member A)
- RACGAP1 (Rac GTPase activating protein 1)
- FMNL2 (formin like 2)
- FMNL3 (formin like 3)
- HRH1 (histamine receptor H1)
- SRSF5 (serine and arginine rich splicing factor 5)
- SRSF1 (serine and arginine rich splicing factor 1)
- SRSF2 (serine and arginine rich splicing factor 2)
- SON (SON DNA and RNA binding protein)
- RAB18 (RAB18, member RAS oncogene family)
- CRACDL (CRACD like)
- PDE3A (phosphodiesterase 3A)
- ARHGEF18 (Rho/Rac guanine nucleotide exchange factor 18)
- ORAI1 (ORAI calcium release-activated calcium modulator 1)
- LRCH4 (leucine rich repeats and calponin homology domain containing 4)
- PEX16 (peroxisomal biogenesis factor 16)
- DAPP1 (dual adaptor of phosphotyrosine and 3-phosphoinositides 1)
- THRAP3 (thyroid hormone receptor associated protein 3)
- SQSTM1 (sequestosome 1)
- PPP1R10 (protein phosphatase 1 regulatory subunit 10)
- RUNDC3A (RUN domain containing 3A)
- PIGB (phosphatidylinositol glycan anchor biosynthesis class B)
- PTOV1 (PTOV1 extended AT-hook containing adaptor protein)
- LTF (lactotransferrin)
- DDX3X (DEAD-box helicase 3 X-linked)
- PRPF38B (pre-mRNA processing factor 38B)
- NKAP (NFKB activating protein)
- PELI1 (pellino E3 ubiquitin protein ligase 1)
- WDR62 (WD repeat domain 62)
- NSMCE4A (NSE4A component of SMC5/6 complex)
- PLEKHA2 (pleckstrin homology domain containing A2)
- NADK (NAD kinase)
- CTDSPL2 (CTD small phosphatase like 2)
- NCAPD3 (non-SMC condensin II complex subunit D3)
- PALLD (palladin, cytoskeletal associated protein)
- PBRM1 (polybromo 1)
- GPATCH8 (G-patch domain containing 8)
- SYK (spleen associated tyrosine kinase)
- RUNX2 (RUNX family transcription factor 2)
- RUNX3 (RUNX family transcription factor 3)
- HNRNPA2B1 (heterogeneous nuclear ribonucleoprotein A2/B1)
- IRAG1 (inositol 1,4,5-triphosphate receptor associated 1)
- TCF20 (transcription factor 20)
- MIS18BP1 (MIS18 binding protein 1)
- CHEK1 (checkpoint kinase 1)
- ARHGAP19 (Rho GTPase activating protein 19)
- TKFC (triokinase and FMN cyclase)
- DENND2C (DENN domain containing 2C)
- PRM2 (protamine 2)
- DUOX1 (dual oxidase 1)
- STK10 (serine/threonine kinase 10)
- SLC14A2 (solute carrier family 14 member 2)
- RGS18 (regulator of G protein signaling 18)
- SRRM2 (serine/arginine repetitive matrix 2)
- ARHGAP22 (Rho GTPase activating protein 22)
- SCAF11 (SR-related CTD associated factor 11)
- NFATC2IP (nuclear factor of activated T cells 2 interacting protein)
- CLK1 (CDC like kinase 1)
- PRM1 (protamine 1)
- MIDEAS (mitotic deacetylase associated SANT domain protein)
- CHERP (calcium homeostasis endoplasmic reticulum protein)
- RSRC1 (arginine and serine rich coiled-coil 1)
- SPATA18 (spermatogenesis associated 18)
- PABIR1 (PP2A Aalpha (PPP2R1A) and B55A (PPP2R2A) interacting phosphatase regulator 1)
- TCAP (titin-cap)
- SRSF10 (serine and arginine rich splicing factor 10)
- TICRR (TOPBP1 interacting checkpoint and replication regulator)
- PPHLN1 (periphilin 1)
- CDCA2 (cell division cycle associated 2)
- BMPER (BMP binding endothelial regulator)
- DSP (desmoplakin)
- CLK2 (CDC like kinase 2)
- CLK3 (CDC like kinase 3)
- YJU2B (YJU2 splicing factor homolog B)
- BRPF1 (bromodomain and PHD finger containing 1)
- SPN (sialophorin)
- LARP4B (La ribonucleoprotein 4B)
- RASSF1 (Ras association domain family member 1)
- IL2RA (interleukin 2 receptor subunit alpha)
- SPEG (striated muscle enriched protein kinase)
- USP13 (ubiquitin specific peptidase 13)
- RAB2A (RAB2A, member RAS oncogene family)
- TRA2A (transformer 2 alpha homolog)
- NET1 (neuroepithelial cell transforming 1)
- NUMA1 (nuclear mitotic apparatus protein 1)
- MAST1 (microtubule associated serine/threonine kinase 1)
- CLK4 (CDC like kinase 4)
- KIF4A (kinesin family member 4A)
- RAP1GAP2 (RAP1 GTPase activating protein 2)
- ASH1L (ASH1 like histone lysine methyltransferase)
- INCENP (inner centromere protein)
- NCAPH (non-SMC condensin I complex subunit H)
- PPP1R3G (protein phosphatase 1 regulatory subunit 3G)
- CDC27 (cell division cycle 27)
- SETD1A (SET domain containing 1A, histone lysine methyltransferase)
- GIT2 (GIT ArfGAP 2)
- TRA2B (transformer 2 beta homolog)

Set: RIPK1
receptor (TNFRSF)-interacting serine-threonine kinase 1.  (NCBI Entrez Gene Database, 8737)
